Organism: Danio rerio
Source: ZFIN single-gene phenotypes, by affected structure or process
Aspect: biological process

Genes whose perturbation gives this phenotype (4):
- pitpnc1a (phosphatidylinositol transfer protein cytoplasmic 1a): (increased occurrence) pitpnc1a<u506/u506> (AB/TL) ZDB-PUB-180809-7
- npy (neuropeptide Y): (increased duration) npy<ct811/ct811> (AB/TL) ZDB-PUB-171212-4
- nr3c2 (nuclear receptor subfamily 3, group C, member 2): (increased duration) nr3c2<ct867/ct867> (AB/TL) ZDB-PUB-190810-11
- pigq (phosphatidylinositol glycan anchor biosynthesis, class Q): (decreased duration) AB/TL + CRISPR1-pigq ZDB-PUB-230107-6

Phenotype: circadian sleep/wake cycle, wakefulness
The part of the circadian sleep/wake cycle where the organism is not asleep.
Identifier: GO:0042746
Parent terms: is a circadian sleep/wake cycle process
